epithelioid sarcoma
Homo sapiens, Alliance of Genome Resources disease annotations

A connective tissue cancer that is characterized by the presence of epithelioid cells forming nodular patterns and has material basis in mesenchymal tissue.

Identifier: DOID:6193
Synonyms: epithelioid cell sarcoma; epithelioid sarcomas
Parent terms: is a sarcoma; is a connective tissue cancer; is a mesenchymal cell neoplasm
Evidence codes: IEP expression pattern

Associated genes (1):
- SMARCB1 (SWI/SNF related BAF chromatin remodeling complex subunit B1): marker, IEP PMID:19033866
